Relations of Homo sapiens PPARA in curated interaction databases, through Pathway Commons

PPARA interacts with ABCC9 (HPRD) [PMID 12189208]; AIP (BioGRID/HPRD) [PMID 12482853]; AKAP13 (BioGRID/HPRD) [PMID 9627117]; ALB (IntAct) [PMID 32814053]; ANKRD11 (BioGRID) [PMID 32296183]; AQP1 (BioGRID) [PMID 32296183]; ATF2 (BIND) [PMID 15546613]; BCL2 (BioGRID) [PMID 26556865]; CASP6 (IntAct) [PMID 32814053]; CBX5 (IntAct) [PMID 32814053]; CCDC179 (BioGRID) [PMID 32296183]; CCK (IntAct) [PMID 32814053]; CDC34 (BioGRID) [PMID 26556865]; CDK3 (IntAct/BioGRID) [PMID 21988832]; CEP350 (BIND/BioGRID) [PMID 15615782]; CHD9 (IntAct/BioGRID/HPRD) [PMID 16554032]; CHIC2 (BioGRID) [PMID 32296183]; COL8A1 (BioGRID) [PMID 32296183]; CREBBP (IntAct/HPRD) [PMID 12189208, 21775429]; CTNNA3 (BioGRID) [PMID 32296183]; DAP3 (BioGRID/HPRD) [PMID 10903152]; DENND4A (BIND) [PMID 14980218]; DMWD (IntAct) [PMID 32814053]; DUT (HPRD) [PMID 8910358]; E2F1 (BIND) [PMID 11799066, 11799067].
PPARA interacts with E2F4 (BIND) [PMID 11799066, 11799067, 15525513, 15782160]; EP300 (BioGRID/HPRD) [PMID 9407140, 10336495, 12189208, 18797151]; ESR1 (BIND) [PMID 16009131]; EXOSC4 (BioGRID) [PMID 32296183]; FABP1 (BioGRID/HPRD) [PMID 11226238]; FAM90A1 (BioGRID) [PMID 32296183]; FAM9B (BioGRID) [PMID 32296183]; FBLN1 (BioGRID) [PMID 32296183]; FGFR3 (IntAct) [PMID 32814053]; FOXA1 (BIND) [PMID 16009131]; FOXA3 (IntAct/BioGRID) [PMID 21988832]; GADD45A (HPRD) [PMID 10872826]; GADD45B (HPRD) [PMID 10872826]; GADD45G (BioGRID/HPRD) [PMID 10872826]; GET1 (HPRD) [PMID 12189208]; GPANK1 (BioGRID) [PMID 32296183]; GRB2 (IntAct/BioGRID) [PMID 25814554]; GRIN2C (IntAct) [PMID 32814053]; GSN (IntAct) [PMID 32814053]; H3-4 (BIND) [PMID 15680324]; HEATR6 (BIND) [PMID 16009131]; HELZ2 (BioGRID/HPRD) [PMID 12189208]; HNRNPL (BioGRID) [PMID 28611215]; HOXC8 (BioGRID) [PMID 32296183]; HSP90AA1 (BioGRID/HPRD) [PMID 12482853, 12962497].
PPARA interacts with HTT (IntAct) [PMID 32814053]; HUWE1 (BioGRID) [PMID 29331071, 34474167]; IL17F (IntAct) [PMID 33179750]; ILRUN (BioGRID) [PMID 32912065]; JPH3 (IntAct) [PMID 32814053]; JUN (BIND) [PMID 15546613]; KCTD7 (BioGRID) [PMID 32296183]; KRTAP10-1 (BioGRID) [PMID 32296183]; LAMP2 (IntAct) [PMID 32814053]; LAMTOR5 (IntAct/BioGRID) [PMID 23414517]; LPIN1 (BioGRID) [PMID 20385772]; MAPK1 (HPRD) [PMID 10187842]; MAPK3 (HPRD) [PMID 10187842]; MECR (BioGRID/HPRD) [PMID 9795230]; MED1 (IntAct/HPRD) [PMID 9653119, 12189208]; MED24 (BioGRID/HPRD) [PMID 9653119, 12189208]; NCOA1 (BIND/IntAct/BioGRID/HPRD) [PMID 9407140, 9626662, 10731636, 11698662, 12163133, 12189208 and 2 more]; NCOA2 (IntAct/BioGRID) [PMID 15888456, 21775429]; NCOA3 (BIND/BioGRID) [PMID 9238002, 15888456]; NCOA6 (HPRD) [PMID 12189208]; NCOR1 (IntAct/BioGRID/HPRD) [PMID 10336495, 11903058, 15870285, 18292238, 19955185, 21775429]; NCOR2 (BIND/IntAct/BioGRID/HPRD) [PMID 11698662, 11845213, 19955185]; NR1H2 (IntAct/BioGRID) [PMID 15722453]; NR1H3 (IntAct/BioGRID/HPRD) [PMID 8621574, 15722453, 24713062]; NRBF2 (BioGRID/HPRD) [PMID 10786636].
PPARA interacts with NRIP1 (BioGRID/HPRD) [PMID 9626662, 10022764]; PAQR3 (BioGRID) [PMID 29331071]; PAQR9 (BioGRID) [PMID 34474167]; PICK1 (BioGRID) [PMID 32296183]; PIK3R3 (IntAct/BioGRID) [PMID 25814554]; POLR2A (BIND) [PMID 15899964, 16009131]; POU1F1 (BioGRID) [PMID 11891224]; PPARGC1A (IntAct/BioGRID/HPRD) [PMID 10669761, 12189208, 21775429]; PPARGC1B (IntAct/BioGRID) [PMID 11733490, 21775429]; PRKCA (HPRD) [PMID 16042408]; PRKCD (HPRD) [PMID 16042408]; PRMT1 (IntAct/BioGRID) [PMID 23455924]; PRMT2 (IntAct) [PMID 12039952]; PRMT8 (IntAct/BioGRID) [PMID 23455924]; RAD23A (IntAct) [PMID 32814053]; RAN (IntAct) [PMID 32814053]; RBL2 (BIND) [PMID 15525513]; RELA (BIND/BioGRID/HPRD) [PMID 10542237, 14527995]; RXRA (DIP/BioGRID/HPRD) [PMID 7760852, 10195690, 12562861, 15888456, 22205725, 23711995 and 1 more]; RXRB (BioGRID) [PMID 22205725]; RXRG (IntAct/BioGRID/HPRD) [PMID 16169070, 22205725]; SDCBP (BioGRID) [PMID 32296183]; SIRT1 (BioGRID) [PMID 19356714]; SP1 (BIND) [PMID 14980218]; SPRED1 (IntAct) [PMID 32814053].
PPARA interacts with STAC3 (BioGRID/HPRD) [PMID 16189514, 32296183]; STAT1 (BioGRID) [PMID 26504087]; TAF1 (BIND) [PMID 15899964]; TGFBR2 (IntAct) [PMID 32814053]; TGS1 (HPRD) [PMID 12189208]; TNP1 (BioGRID) [PMID 21967852]; TOP3B (BioGRID) [PMID 35748872]; TP53 (BIND) [PMID 14980218]; TRA (BioGRID) [PMID 19782026]; TRIB3 (BioGRID) [PMID 32621919]; TRIM55 (BioGRID) [PMID 31391242]; TRIM63 (BioGRID) [PMID 31391242]; UBE2I (IntAct/BioGRID) [PMID 19955185]; VCP (IntAct) [PMID 32814053]; VHL (BioGRID) [PMID 32589900]; VIRMA (BioGRID) [PMID 29507755]; VWA5A (BioGRID) [PMID 32296183]; VWC2L (BioGRID) [PMID 32296183]; ZDHHC18 (BioGRID) [PMID 30658672]; ZDHHC23 (BioGRID) [PMID 30658672]; ZNF587 (BioGRID) [PMID 32296183]; ZSCAN23 (BioGRID) [PMID 32296183].